positive regulation of cellular senescence (GO:2000774)
Mus musculus, miEAA, GO Annotations indirect mature

microRNAs (41):
mmu-miR-511-3p, mmu-miR-17-3p, mmu-miR-669b-5p, mmu-miR-568, mmu-miR-223-3p, mmu-miR-199a-5p, mmu-miR-9-5p, mmu-miR-1192, mmu-miR-370-3p, mmu-miR-544-3p, mmu-miR-143-3p, mmu-miR-22-3p, mmu-miR-204-5p, mmu-miR-195a-5p, mmu-miR-666-3p, mmu-miR-217-5p, mmu-miR-138-5p, mmu-miR-669o-3p, mmu-miR-466o-5p, mmu-miR-122-5p, mmu-miR-669a-3-3p, mmu-miR-200a-3p, mmu-miR-129-5p, mmu-miR-876-5p, mmu-miR-466b-5p,
mmu-miR-17-5p, mmu-miR-34a-5p, mmu-miR-15a-5p, mmu-miR-146b-5p, mmu-miR-99b-5p, mmu-miR-5101, mmu-miR-7b-5p, mmu-miR-29b-3p, mmu-miR-495-3p, mmu-miR-126a-5p, mmu-miR-669a-3p, mmu-miR-188-5p, mmu-miR-466c-5p, mmu-miR-155-5p, mmu-miR-145a-5p, mmu-miR-1904
